Phenotype: abnormal basal ganglion morphology
Species: Mus musculus
Database: Mouse Genome Informatics, Mammalian Phenotype annotations of single-gene genotypes
Description: any structural anomaly of any of a group of nuclei associated with the ability to carry out willed movements, including the caudate, putamen, nucleus accumbens, globus pallidus, substantia nigra, and subthalamic nucleus
Identifier: MP:0006007
Synonyms: abnormal basal ganglia morphology
Parent terms: is a abnormal forebrain morphology
Child terms with annotated genes: abnormal subthalamic nucleus morphology (1); abnormal substantia nigra morphology (19); loss of basal ganglia neurons (2); abnormal striatum morphology (77); abnormal globus pallidus morphology (8)

Genes whose perturbation gives this phenotype (19):
- Bbs2 (Bardet-Biedl syndrome 2): Bbs2<tm1Vcs>/Bbs2<tm1Vcs> PMID:18032602
- Bbs4 (Bardet-Biedl syndrome 4): Bbs4<tm1Vcs>/Bbs4<tm1Vcs> PMID:18032602
- Chmp1a (charged multivesicular body protein 1A): Chmp1a<Gt(XC472)Byg>/Chmp1a<Gt(XC472)Byg> PMID:30044992
- Cln3 (CLN3 lysosomal/endosomal transmembrane protein, battenin): Cln3<tm1Nbm>/Cln3<tm1Nbm> PMID:10527801
- Htra2 (HtrA serine peptidase 2): Htra2<tm1Jdo>/Htra2<tm1Jdo> PMID:15509788
- Id4 (inhibitor of DNA binding 4): Id4<tm1Fsky>/Id4<tm1Fsky> PMID:15882580
- Lhx2 (LIM homeobox protein 2): Lhx2<tm1Dra>/Lhx2<tm1Dra> PMID:9247336
- Ocln (occludin): Ocln<tm2Sts>/Ocln<tm2Sts> PMID:11102513; Ocln<tm1Sts>/Ocln<tm1Sts> PMID:11102513
- Ppargc1a (peroxisome proliferative activated receptor, gamma, coactivator 1 alpha): Ppargc1a<tm1Dpk>/Ppargc1a<tm1Dpk> PMID:15760270
- Rfx4 (regulatory factor X, 4 (influences HLA class II expression)): Rfx4<Tg(Myh6-CYP2J2)Tr5Dcz>/Rfx4<Tg(Myh6-CYP2J2)Tr5Dcz> PMID:12925582
- Serac1 (serine active site containing 1): Serac1<em1Bcgen>/Serac1<em1Bcgen> PMID:35235340
- Shank3 (SH3 and multiple ankyrin repeat domains 3): Shank3<tm2.2Yhj>/Shank3<tm2.2Yhj> PMID:27161151
- Slc20a2 (solute carrier family 20, member 2): Slc20a2<tm1a(EUCOMM)Wtsi>/Slc20a2<tm1a(EUCOMM)Wtsi> PMID:23934451
- Tmem67 (transmembrane protein 67): Tmem67<tm1Dgen>/Tmem67<tm1Dgen> PMID:23283079
- Tuba1a (tubulin, alpha 1A): Tuba1a<em1Rstot>/Tuba1a<em1Rstot> PMID:31386652; Tuba1a<em2Rstot>/Tuba1a<em2Rstot> PMID:31386652; Tuba1a<em1Rstot>/Tuba1a<quas> PMID:31386652
- Tubb2b (tubulin, beta 2B class IIB): Tubb2b<brdp>/Tubb2b<brdp> PMID:23727838
- Tubb3 (tubulin, beta 3 class III): Tubb3<tm1.1Ece>/Tubb3<tm1.1Ece> PMID:20074521
- Zic3 (zinc finger protein of the cerebellum 3): Zic3<tm1Bca>/Zic3<tm1Bca> PMID:11959836; Zic3<tm1Bca>/Y PMID:11959836; Zic3<tm1Bca>/Zic3<+> PMID:11959836
- Zic5 (zinc finger protein of the cerebellum 5): Zic5<tm1Jaru>/Zic5<tm1Jaru> PMID:15136147

Further genes annotated to more specific terms (89):
- Adh7 (alcohol dehydrogenase 7 (class IV), mu or sigma polypeptide)
- Arl6 (ADP-ribosylation factor-like 6)
- Arx (aristaless related homeobox)
- Bbs1 (Bardet-Biedl syndrome 1)
- Bbs7 (Bardet-Biedl syndrome 7)
- Bdnf (brain derived neurotrophic factor)
- Bicd2 (BICD cargo adaptor 2)
- Casp6 (caspase 6)
- Cbarp (calcium channel, voltage-dependent, beta subunit associated regulatory protein)
- Cd81 (CD81 antigen)
- Cdk5r1 (cyclin dependent kinase 5, regulatory subunit 1)
- Celsr3 (cadherin, EGF LAG seven-pass G-type receptor 3)
- Cep55 (centrosomal protein 55)
- ckr (chakragati)
- Clock (clock circadian regulator)
- Cntnap4 (contactin associated protein-like 4)
- Ctnnb1 (catenin beta 1)
- Dclk3 (doublecortin-like kinase 3)
- Dlg4 (discs large MAGUK scaffold protein 4)
- Dlgap3 (DLG associated protein 3)
- Drd1 (dopamine receptor D1)
- Dscam (DS cell adhesion molecule)
- Ebf1 (early B cell factor 1)
- Esr2 (estrogen receptor 2 (beta))
- Foxc1 (forkhead box C1)
- Foxg1 (forkhead box G1)
- Fuz (fuzzy planar cell polarity protein)
- Fzd3 (frizzled class receptor 3)
- Gba1 (glucosylceramidase beta 1)
- Gpr37 (G protein-coupled receptor 37)
- Gpr6 (G protein-coupled receptor 6)
- Gprin3 (GPRIN family member 3)
- Gsx2 (GS homeobox 2)
- Gt(ROSA)26Sor (gene trap ROSA 26, Philippe Soriano)
- Hdc (histidine decarboxylase)
- Hipk2 (homeodomain interacting protein kinase 2)
- Hsf1 (heat shock factor 1)
- Htt (huntingtin)
- Hyou1 (hypoxia up-regulated 1)
- Il6 (interleukin 6)
- Ireb2 (iron responsive element binding protein 2)
- Jakmip1 (janus kinase and microtubule interacting protein 1)
- Kcnj6 (potassium inwardly-rectifying channel, subfamily J, member 6)
- Lhx8 (LIM homeobox protein 8)
- Lig4 (ligase IV, DNA, ATP-dependent)
- Llgl1 (LLGL1 scribble cell polarity complex component)
- Lrrk2 (leucine-rich repeat kinase 2)
- Lynx1 (Ly6/neurotoxin 1)
- Man2b1 (mannosidase 2, alpha B1)
- Manba (mannosidase, beta A, lysosomal)
- Mkks (McKusick-Kaufman syndrome)
- Ngf (nerve growth factor)
- Nr2f1 (nuclear receptor subfamily 2, group F, member 1)
- Nr4a2 (nuclear receptor subfamily 4, group A, member 2)
- Nsmf (NMDA receptor synaptonuclear signaling and neuronal migration factor)
- Park7 (Parkinson disease (autosomal recessive, early onset) 7)
- Pcdha
- Pdzd8 (PDZ domain containing 8)
- Pfn2 (profilin 2)
- Phf8 (PHD finger protein 8)
- Pitx3 (paired-like homeodomain transcription factor 3)
- Pla2g6 (phospholipase A2, group VI)
- Plxnb2 (plexin B2)
- Ppm1l (protein phosphatase 1 (formerly 2C)-like)
- Prickle1 (prickle planar cell polarity protein 1)
- Prkn (parkin RBR E3 ubiquitin protein ligase)
- Qki (quaking, KH domain containing RNA binding)
- Reln (reelin)
- Rxrg (retinoid X receptor gamma)
- Slc25a12 (solute carrier family 25 (mitochondrial carrier, Aralar), member 12)
- Slc9a6 (solute carrier family 9 (sodium/hydrogen exchanger), member 6)
- Slitrk5 (SLIT and NTRK-like family, member 5)
- Sox1 (SRY (sex determining region Y)-box 1)
- Sp9 (trans-acting transcription factor 9)
- Spp1 (secreted phosphoprotein 1)
- Svbp (small vasohibin binding protein)
- Tor1a (torsin family 1, member A (torsin A))
- Trappc9 (trafficking protein particle complex 9)
- Trim67 (tripartite motif-containing 67)
- Vangl2 (VANGL planar cell polarity 2)
- Vps13a (vacuolar protein sorting 13A)
- Vps35 (VPS35 retromer complex component)
- Wasf1 (WASP family, member 1)
- Xrcc6 (X-ray repair cross complementing 6)
- Zdhhc13 (zinc finger, DHHC domain containing 13)
- Zdhhc17 (zinc finger, DHHC domain containing 17)
- Zfp503 (zinc finger protein 503)
- Zfp597 (zinc finger protein 597)
- Zswim6 (zinc finger SWIM-type containing 6)
